# Leigh Syndrome

Organism: Homo sapiens
Source: SMPDB, Enrichment Map gene sets

Genes (21):
- HAGH (hydroxyacylglutathione hydrolase)
- LDHD (lactate dehydrogenase D)
- PDHA1 (pyruvate dehydrogenase E1 subunit alpha 1)
- GLO1 (glyoxalase I)
- MDH1 (malate dehydrogenase 1)
- AKR1B1 (aldo-keto reductase family 1 member B)
- ACSS2 (acyl-CoA synthetase short chain family member 2)
- LDHA (lactate dehydrogenase A)
- GRHPR (glyoxylate and hydroxypyruvate reductase)
- PCK1 (phosphoenolpyruvate carboxykinase 1)
- PC (pyruvate carboxylase)
- ACACA (acetyl-CoA carboxylase alpha)
- ACOT12 (acyl-CoA thioesterase 12)
- ACYP1 (acylphosphatase 1)
- DLD (dihydrolipoamide dehydrogenase)
- ME1 (malic enzyme 1)
- DLAT (dihydrolipoamide S-acetyltransferase)
- ALDH2 (aldehyde dehydrogenase 2 family member)
- PKLR (pyruvate kinase L/R)
- ACAT1 (acetyl-CoA acetyltransferase 1)
- PDHB (pyruvate dehydrogenase E1 subunit beta)

Identifier: SMP0000196
